# mmu-miR-139-3p

Organism: Mus musculus
Source: DIANA-TarBase v9

Targets supported by HITS-CLIP (9):
Aff4, B4galt1, Canx, Dnajb5, H4c14, Pgm2l1, Pofut2, Stx6, Zfp598
